Organism: Homo sapiens
Source: Enrichr library Jensen TISSUES
Set type: genes or proteins expressed in a tissue or cell type
Resource: http://tissues.jensenlab.org/

Genes (41):
- ACACA (acetyl-CoA carboxylase alpha)
- ANO2 (anoctamin 2)
- AUH (AU RNA binding methylglutaconyl-CoA hydratase)
- CBR4 (carbonyl reductase 4)
- CD34 (CD34 molecule)
- CHN1 (chimerin 1)
- CHURC1 (churchill domain containing 1)
- CISH (cytokine inducible SH2 containing protein)
- CRYGC (crystallin gamma C)
- DCXR (dicarbonyl and L-xylulose reductase)
- DEF6 (DEF6 guanine nucleotide exchange factor)
- ENO2 (enolase 2)
- F2 (coagulation factor II, thrombin)
- FANCC (FA complementation group C)
- FRAS1 (Fraser extracellular matrix complex subunit 1)
- GCM2 (GCM transcription factor 2)
- ITGA2 (integrin subunit alpha 2)
- JMJD6 (jumonji domain containing 6, arginine demethylase and lysine hydroxylase)
- KIF21A (kinesin family member 21A)
- MALT1 (MALT1 paracaspase)
- MAPT (microtubule associated protein tau)
- MITF (melanocyte inducing transcription factor)
- NDUFAF3 (NADH:ubiquinone oxidoreductase complex assembly factor 3)
- NF1 (neurofibromin 1)
- NODAL (nodal growth differentiation factor)
- NOTCH1 (notch receptor 1)
- NT5C3A (5'-nucleotidase, cytosolic IIIA)
- PHF20 (PHD finger protein 20)
- PHF5A (PHD finger protein 5A)
- PLUT (PDX1 associated lncRNA, upregulator of transcription)
- RFFL (ring finger and FYVE like domain containing E3 ubiquitin protein ligase)
- RHNO1 (RAD9-HUS1-RAD1 interacting nuclear orphan 1)
- SCYL1 (SCY1 like pseudokinase 1)
- SGF29 (SAGA complex associated factor 29)
- SPIN2A (spindlin family member 2A)
- SPIN3 (spindlin family member 3)
- SPOUT1 (SPOUT domain containing methyltransferase 1)
- THOC2 (THO complex subunit 2)
- TSHR (thyroid stimulating hormone receptor)
- UBE2D1 (ubiquitin conjugating enzyme E2 D1)
- UBXN11 (UBX domain protein 11)

Gene list: Orbit
